GAD High Level Gene-Disease Associations
Organism: Homo sapiens
Source: Harmonizome
Gene-disease associations curated from genetic association studies

TK2 (mitochondrial; A mode of inheritance that is observed for traits related to a gene encoded on the mitochondrial genome. Because the mitochondrial genome is essentially always maternally inherited, a mitochondrial condition can only be transmitted by females, although the condition can affect both sexes. The proportion of mutant mitochondria can vary (heteroplasmy). (Human Phenotype Ontology, HP_0001427))
